# BL2128 (HDAC3)

Organism: Homo sapiens
Source: Harmonizome dataset NURSA Protein Complexes
Set type: protein complex
Association: protein-protein complex associations by identification of protein in complex recovered using IP-MS
Measurement: protein complex by immuno-precipitation followed by mass spectrometry

Genes (174):
CCAR1, HSPB1, RXRB, HSPA1L, MOB1A, SRSF10, PTBP1, RPA1, RFC5, EIF4A3, MCM3, TBL1Y, ANLN, ECT2, RFC4, OFD1, PHF8, RBBP4, HCFC1, COPA, MED4, CUL2, RBBP5, DHX15, UCHL5,
PNO1, NAT10, TBL1X, HLTF, VIRMA, UBA52, API5, SMC1A, RBM15, POLR1A, XRN2, SMC3, BOD1, RBM25, NPM1, FAT1, RBBP7, HSP90AA1, GTF2I, KLC3, RBM39, GTSE1, DDX21, POLR1B, SMC4,
PBRM1, WDR5, GPS2, POLR1E, POLR1C, ISY1, TUBB2A, RACGAP1, CRBN, HDAC3, HSPA2, PARP1, HNRNPU, HNRNPM, MATR3, HSP90AB1, ARHGEF2, HSPA8, CALCOCO2, RPRD2, CCAR2, TOP1, RRP12, EEF1A2, POLDIP3,
SYMPK, MED30, PC, TUBB7P, NOLC1, XRCC6, DDX46, SAC3D1, SMARCC2, ELP6, TUBB6, CDK9, TCOF1, FOXK1, KDM1A, RIF1, TOP2A, PIP5K1C, MAD1L1, ELF4, HSPA6, DDX5, DDX47, HNRNPF, CCT4,
MKI67, ACTG1, NCKAP5L, RAD50, TUBB4B, BLM, SMARCA4, SLTM, STXBP3, EPRS1, CXXC1, FIP1L1, POLR1G, DNM2, TOP2B, TUBB, MSH6, KIF23, CNOT1, CLASP2, PCBP1, LMNA, PRPF40A, DDX17, DOCK1,
DDX39A, DNAH11, KHDRBS1, DDX3Y, NCOR2, WIZ, ZC3H13, RAVER1, INO80E, EEF2, NUMA1, CCT5, WTAP, HSPA1B, CHTF18, HNRNPK, PCBP2, NOP56, EEF1A1, CBLL1, RUVBL2, PCBP3, TUBA1C, RFC2, SCAF8,
SMARCA5, XPO1, DDB1, ELP4, TBL1XR1, TPX2, TUBA3E, RANGAP1, HSPA5, U2AF1, RFC1, TRIM21, TRIM28, DDIT4, WDR82, NCOR1, CDC5L, COIL, RUVBL1, DDX52, RFC3, GAPDH, CCT2, GATAD2B
